Organism: Mus musculus
Source: miEAA, GO Annotations indirect mature

microRNAs (2):
mmu-miR-136-5p mmu-miR-541-5p

microRNA set: negative regulation of antifungal innate immune response (GO:1905035)
